GO term: glycine transport
Species: Escherichia coli K-12
Database: Gene Ontology annotations
Description: The directed movement of glycine, aminoethanoic acid, into, out of or within a cell, or between cells, by means of some agent such as a transporter or pore.
Identifier: GO:0015816
Parent terms: is a neutral amino acid transport; is a carboxylic acid transport; is a nitrogen compound transport
Child terms with annotated genes: glycine import across plasma membrane (3)
Aspect: biological process
Evidence codes: IMP mutant phenotype

Genes annotated directly (1):
- cycA (D-serine/alanine/glycine:H(+)symporter): acts upstream of or within, IMP PMID:4574696

Further genes annotated to more specific terms (3):
proV, proW, proX
